Organism: Homo sapiens
Source: Rat Genome Database disease ontology annotations
Evidence codes: IAGP association of genotype and phenotype

Genes annotated directly (1):
- TMEM43 (transmembrane protein 43): IAGP from OMIM; IAGP from ClinVar PMID:18230648; IAGP from ClinVar PMID:18313022; 8 more

Disease: autosomal dominant Emery-Dreifuss muscular dystrophy 7
An Emery-Dreifuss muscular dystrophy that has material basis in an autosomal dominant mutation of the TMEM43 gene on chromosome 3p25.1.
Identifier: DOID:0070252
Synonyms: EDMD7; Emery-Dreifuss muscular dystrophy 7, AD
Parent terms: is a autosomal dominant disease; is a Emery-Dreifuss muscular dystrophy
